Organism: Bos taurus
Source: Gene Ontology annotations
Aspect: molecular function
Evidence codes: IEA electronic annotation

Genes annotated directly (2):
- CAD (carbamoyl-phosphate synthetase 2, aspartate transcarbamylase, and dihydroorotase): enables, IEA
- OTC (ornithine transcarbamylase): enables, IEA

GO term: carboxyl- or carbamoyltransferase activity
Catalysis of the transfer of a carboxyl- or carbamoyl group from one compound (donor) to another (acceptor).
Identifier: GO:0016743
Synonyms: carboxyl- and carbamoyltransferase activity
Parent terms: is a transferase activity, transferring one-carbon groups
Child terms with annotated genes: aspartate carbamoyltransferase activity (1); ornithine carbamoyltransferase activity (1)
